Organism: Homo sapiens
Source: miEAA, GO Annotations indirect mature

microRNAs (81):
- hsa-miR-1206
- hsa-miR-1281
- hsa-miR-1343-3p
- hsa-miR-135b-3p
- hsa-miR-145-3p
- hsa-miR-1470
- hsa-miR-23a-5p
- hsa-miR-23b-5p
- hsa-miR-3121-5p
- hsa-miR-3162-3p
- hsa-miR-3190-3p
- hsa-miR-3620-3p
- hsa-miR-3674
- hsa-miR-369-3p
- hsa-miR-374a-5p
- hsa-miR-374b-5p
- hsa-miR-4289
- hsa-miR-4302
- hsa-miR-4469
- hsa-miR-4485-5p
- hsa-miR-4667-3p
- hsa-miR-4695-3p
- hsa-miR-4752
- hsa-miR-4772-3p
- hsa-miR-4780
- hsa-miR-4790-3p
- hsa-miR-4802-3p
- hsa-miR-485-5p
- hsa-miR-498-5p
- hsa-miR-548a-5p
- hsa-miR-548ab
- hsa-miR-548ad-5p
- hsa-miR-548ae-5p
- hsa-miR-548ak
- hsa-miR-548am-5p
- hsa-miR-548ap-5p
- hsa-miR-548aq-5p
- hsa-miR-548ar-5p
- hsa-miR-548as-5p
- hsa-miR-548au-5p
- hsa-miR-548av-5p
- hsa-miR-548ay-5p
- hsa-miR-548b-5p
- hsa-miR-548bb-5p
- hsa-miR-548c-5p
- hsa-miR-548d-5p
- hsa-miR-548h-5p
- hsa-miR-548i
- hsa-miR-548j-5p
- hsa-miR-548k
- hsa-miR-548l
- hsa-miR-548o-5p
- hsa-miR-548w
- hsa-miR-548y
- hsa-miR-559
- hsa-miR-5692b
- hsa-miR-5692c
- hsa-miR-6077
- hsa-miR-633
- hsa-miR-644a
- hsa-miR-6516-3p
- hsa-miR-660-3p
- hsa-miR-670-3p
- hsa-miR-6717-5p
- hsa-miR-6736-3p
- hsa-miR-6742-3p
- hsa-miR-6783-3p
- hsa-miR-6784-3p
- hsa-miR-6791-3p
- hsa-miR-6829-3p
- hsa-miR-6833-5p
- hsa-miR-6852-5p
- hsa-miR-6862-3p
- hsa-miR-6865-3p
- hsa-miR-6890-3p
- hsa-miR-7-5p
- hsa-miR-7156-3p
- hsa-miR-7845-5p
- hsa-miR-8053
- hsa-miR-8054
- hsa-miR-939-3p

microRNA set: acylglycerol homeostasis (GO:0055090)
